GO term: cellular extravasation
Species: Macaca mulatta
Database: Gene Ontology annotations
Description: The migration of a leukocyte from the blood vessels into the surrounding tissue.
Identifier: GO:0045123
Synonyms: immune cell cellular extravasation; leucocyte cellular extravasation; leukocyte cellular extravasation; transendothelial leukocyte migration
Parent terms: is a leukocyte migration
Child terms with annotated genes: monocyte extravasation (4); leukocyte tethering or rolling (17); diapedesis (2); neutrophil extravasation (3); T cell extravasation (5)
Aspect: biological process
Evidence codes: IEA electronic annotation

Genes annotated directly (1):
- JAM2 (junctional adhesion molecule 2): involved in, IEA

Further genes annotated to more specific terms (27):
CD99 PECAM1 AZU1 ITGA4 XG ITGB1 TNF F11R SELP GCNT1 VCAM1 ITGAL JAML ADD2 ITGB7 SELL MADCAM1 GOLPH3 ROCK1 A0A5F7Z9Q7 FER SELPLG PODXL2 SELE CCR2
CX3CR1 LOC106995376
